GO term: delta-catenin binding
Species: Gallus gallus
Database: Gene Ontology annotations
Description: Binding to the delta subunit of the catenin complex.
Identifier: GO:0070097
Parent terms: is a protein binding
Aspect: molecular function
Evidence codes: IEA electronic annotation

Genes annotated directly (3):
- DACT1 (dishevelled binding antagonist of beta catenin 1): enables, IEA
- DACT2 (dishevelled binding antagonist of beta catenin 2): enables, IEA
- PTPRT (protein tyrosine phosphatase, receptor type T): enables, IEA
